calcr
Homo sapiens, Harmonizome dataset GeneRIF Biological Term Annotations

calcitonin receptor. This gene encodes a high affinity receptor for the peptide hormone calcitonin and belongs to a subfamily of seven transmembrane-spanning G protein-coupled receptors. The encoded protein is involved in maintaining calcium homeostasis and in regulating osteoclast-mediated bone resorption. Polymorphisms in this gene have been associated with variations in bone mineral density and onset of osteoporosis. Alternate splicing results in multiple transcript variants. [provided by RefSeq, Sep 2009] (NCBI Entrez Gene Database, 799)

Set type: biological term
Association: gene-biological term associations from literature-supported statements describing functions of genes
Measurement: association by literature curation

Genes (4):
- BGLAP (bone gamma-carboxyglutamate protein)
- CALCR (calcitonin receptor)
- COL1A1 (collagen type I alpha 1 chain)
- ESR1 (estrogen receptor 1)
